dystonia 35, childhood-onset
Homo sapiens, Alliance of Genome Resources disease annotations

A dystonia characterized by the onset of a dystonic movement disorder in the first year of life that has material basis in compound heterozygous mutation in the SHQ1 gene on chromosome 3p13.

Identifier: DOID:0060955
Synonyms: DYT35
Parent terms: is a autosomal recessive disease; is a dystonia
Evidence codes: IAGP association of genotype and phenotype

Associated genes (1):
- SHQ1 (SHQ1, H/ACA ribonucleoprotein assembly factor): implicated, IAGP
